GO term: medium-chain fatty acyl-CoA oxidase activity
Species: Homo sapiens
Database: Gene Ontology annotations
Description: Catalysis of the reaction: a medium-chain 2,3-saturated fatty acyl-CoA + O2 = a medium-chain (2E)-enoyl-CoA + H2O2.
Identifier: GO:0120523
Parent terms: is a acyl-CoA oxidase activity
Aspect: molecular function
Evidence codes: IEA electronic annotation

Genes annotated directly (3):
- ACOX1 (acyl-CoA oxidase 1): enables, IEA
- ACOX2 (acyl-CoA oxidase 2): enables, IEA
- ACOX3 (acyl-CoA oxidase 3, pristanoyl): enables, IEA
